Organism: Homo sapiens
Source: Enrichr library BioPlex 2017
Set type: proteins that physically interact with the named protein or belong to its complex
Resource: http://bioplex.hms.harvard.edu/

Genes (20):
- CEP44 (centrosomal protein 44)
- MATN2 (matrilin 2)
- FBXO27 (F-box protein 27)
- TYW3 (tRNA-yW synthesizing protein 3 homolog)
- PXDN (peroxidasin)
- LTBP4 (latent transforming growth factor beta binding protein 4)
- POLRMT (RNA polymerase mitochondrial)
- TRMT2B (tRNA methyltransferase 2B)
- FBLN1 (fibulin 1)
- OBSL1 (obscurin like cytoskeletal adaptor 1)
- ZNF260 (zinc finger protein 260)
- NICOL1 (NELL2 interacting cell ontogeny regulator 1)
- PFKP (phosphofructokinase, platelet)
- CHEK1 (checkpoint kinase 1)
- LAMB2 (laminin subunit beta 2)
- EGFL7 (EGF like domain multiple 7)
- C10orf88 (chromosome 10 open reading frame 88)
- TP53RK (TP53 regulating kinase)
- EMILIN2 (elastin microfibril interfacer 2)
- TIMP3 (TIMP metallopeptidase inhibitor 3)

Gene set: NELL1
